abnormal heart and great artery attachment
Mus musculus (genes given as human orthologs), Harmonizome dataset MPO Gene-Phenotype Associations

any anomaly in the in the position or pattern of the connection site of the heart to any of the great arteries, including the pulmonary artery and aorta (Mammalian Phenotype Ontology, MP_0010426)

Link: http://www.informatics.jax.org/searches/Phat.cgi?id=MP:0010426
Set type: phenotype
Association: gene-phenotype associations from phenotyping studies of knockout mice
Measurement: association by various assays depending on phenotype

Genes (136):
- ACKR3 (atypical chemokine receptor 3)
- ACVR2B (activin A receptor type 2B)
- ADAM19 (ADAM metallopeptidase domain 19)
- ADAMTS6 (ADAM metallopeptidase with thrombospondin type 1 motif 6)
- AIP (AHR interacting HSP90 co-chaperone)
- ALDH1A2 (aldehyde dehydrogenase 1 family member A2)
- ANKS6 (ankyrin repeat and sterile alpha motif domain containing 6)
- AP2B1 (adaptor related protein complex 2 subunit beta 1)
- ATE1 (arginyltransferase 1)
- BAZ1B (bromodomain adjacent to zinc finger domain 1B)
- BICC1 (BicC family RNA binding protein 1)
- BMPR2 (bone morphogenetic protein receptor type 2)
- CC2D2A (coiled-coil and C2 domain containing 2A)
- CCDC39 (coiled-coil domain 39 molecular ruler complex subunit)
- CEP290 (centrosomal protein 290)
- CFC1 (cryptic, EGF-CFC family member 1)
- CHRD (chordin)
- CIMAP3 (ciliary microtubule associated protein 3)
- CIROZ (ciliated left-right organizer protein containing ZP-N domains)
- CITED2 (Cbp/p300 interacting transactivator with ED-rich tail 2)
- CNTRL (centriolin)
- CPLANE1 (ciliogenesis and planar polarity effector complex subunit 1)
- CRKL (CRK like proto-oncogene, adaptor protein)
- DAAM1 (dishevelled associated activator of morphogenesis 1)
- DAW1 (dynein assembly factor with WD repeats 1)
- DCTN5 (dynactin subunit 5)
- DHRS3 (dehydrogenase/reductase 3)
- DNAAF4 (dynein axonemal assembly factor 4)
- DNAH11 (dynein axonemal heavy chain 11)
- DNAH5 (dynein axonemal heavy chain 5)
- DNAI1 (dynein axonemal intermediate chain 1)
- DNM2 (dynamin 2)
- DRC1 (dynein regulatory complex subunit 1)
- DVL2 (dishevelled segment polarity protein 2)
- DVL3 (dishevelled segment polarity protein 3)
- ECE1 (endothelin converting enzyme 1)
- EDN1 (endothelin 1)
- EDNRA (endothelin receptor type A)
- FBLN1 (fibulin 1)
- FGF19 (fibroblast growth factor 19)
- FGFR2 (fibroblast growth factor receptor 2)
- FLNA (filamin A)
- FOXJ1 (forkhead box J1)
- FOXP1 (forkhead box P1)
- FUZ (fuzzy planar cell polarity protein)
- GATA4 (GATA binding protein 4)
- GBX2 (gastrulation brain homeobox 2)
- GDF1 (growth differentiation factor 1)
- GJA5 (gap junction protein alpha 5)
- GPC3 (glypican 3)
- HECTD1 (HECT domain E3 ubiquitin protein ligase 1)
- HEY2 (hes related family bHLH transcription factor with YRPW motif 2)
- HHEX (hematopoietically expressed homeobox)
- HOXA1 (homeobox A1)
- HOXA3 (homeobox A3)
- HSPG2 (heparan sulfate proteoglycan 2)
- IFT140 (intraflagellar transport 140)
- IFT25 (intraflagellar transport 25)
- IFT27 (intraflagellar transport 27)
- IFT74 (intraflagellar transport 74)
- IFT88 (intraflagellar transport 88)
- INVS (inversin)
- JARID2 (jumonji and AT-rich interaction domain containing 2)
- JMJD6 (jumonji domain containing 6, arginine demethylase and lysine hydroxylase)
- JUN (Jun proto-oncogene, AP-1 transcription factor subunit)
- KAT6A (lysine acetyltransferase 6A)
- KIF7 (kinesin family member 7)
- LEFTY1 (left-right determination factor 1)
- LEFTY2 (left-right determination factor 2)
- LRP1 (LDL receptor related protein 1)
- LRP2 (LDL receptor related protein 2)
- LTBP1 (latent transforming growth factor beta binding protein 1)
- LUZP1 (leucine zipper protein 1)
- MEGF8 (multiple EGF like domains 8)
- MGRN1 (mahogunin ring finger 1)
- MKS1 (MKS transition zone complex subunit 1)
- MMP21 (matrix metallopeptidase 21)
- MRTFB (myocardin related transcription factor B)
- MYH10 (myosin heavy chain 10)
- NDST1 (N-deacetylase and N-sulfotransferase 1)
- NEK8 (NIMA related kinase 8)
- NF1 (neurofibromin 1)
- NODAL (nodal growth differentiation factor)
- NPRL3 (NPR3 like, GATOR1 complex subunit)
- NRP1 (neuropilin 1)
- NTF3 (neurotrophin 3)
- NXN (nucleoredoxin)
- ODAD2 (outer dynein arm docking complex subunit 2)
- PARVA (parvin alpha)
- PATZ1 (POZ/BTB and AT hook containing zinc finger 1)
- PAX3 (paired box 3)
- PCSK5 (proprotein convertase subtilisin/kexin type 5)
- PCSK6 (proprotein convertase subtilisin/kexin type 6)
- PDPN (podoplanin)
- PDS5A (PDS5 cohesin associated factor A)
- PHC1 (polyhomeotic homolog 1)
- PITX2 (paired like homeodomain 2)
- PKD1 (polycystin 1, transient receptor potential channel interacting)
- PLXND1 (plexin D1)
- PNN (pinin, desmosome associated protein)
- PRDM1 (PR/SET domain 1)
- PRICKLE1 (prickle planar cell polarity protein 1)
- PSEN1 (presenilin 1)
- PSKH1 (protein serine kinase H1)
- PTK7 (protein tyrosine kinase 7 (inactive))
- PTPN11 (protein tyrosine phosphatase non-receptor type 11)
- RDH10 (retinol dehydrogenase 10)
- RERE (arginine-glutamic acid dipeptide repeats)
- ROBO1 (roundabout guidance receptor 1)
- ROR2 (ROR family WNT receptor 2)
- RXRA (retinoid X receptor alpha)
- SEC24B (SEC24 homolog B, COPII component)
- SEMA3C (semaphorin 3C)
- SMAD6 (SMAD family member 6)
- SMAD7 (SMAD family member 7)
- SMARCA4 (SWI/SNF related BAF chromatin remodeling complex subunit ATPase 4)
- SNX17 (sorting nexin 17)
- SOX11 (SRY-box transcription factor 11)
- SOX4 (SRY-box transcription factor 4)
- SSR1 (signal sequence receptor subunit 1)
- SUFU (SUFU negative regulator of hedgehog signaling)
- TAB1 (TGF-beta activated kinase 1 (MAP3K7) binding protein 1)
- TBC1D32 (TBC1 domain family member 32)
- TBX1 (T-box transcription factor 1)
- TFAP2A (transcription factor AP-2 alpha)
- TGFB2 (transforming growth factor beta 2)
- TGFBR3 (transforming growth factor beta receptor 3)
- TLL1 (tolloid like 1)
- TMEM67 (transmembrane protein 67)
- TRIP11 (thyroid hormone receptor interactor 11)
- VANGL2 (VANGL planar cell polarity protein 2)
- VEGFA (vascular endothelial growth factor A)
- WDPCP (WD repeat containing planar cell polarity effector)
- ZBTB14 (zinc finger and BTB domain containing 14)
- ZFPM2 (zinc finger protein, FOG family member 2)
- ZIC3 (Zic family zinc finger 3)
